Organism: Drosophila melanogaster
Source: Gene Ontology annotations
Aspect: molecular function
Evidence codes: IBA biological aspect of ancestor; IDA direct assay; IEA electronic annotation

Genes annotated directly (1):
- SelR (Selenoprotein R): enables, IDA PMID:11929995; IDA PMID:12145281; IDA PMID:24212093; IEA; 1 more

GO term: peptide-methionine (R)-S-oxide reductase activity
Catalysis of the reaction: L-methionyl-[protein] + [thioredoxin]-disulfide + H2O = L-methionyl-(R)-S-oxide-[protein] + [thioredoxin]-dithiol.
Identifier: GO:0033743
Synonyms: protein-methionine-R-oxide reductase activity
Parent terms: is a oxidoreductase activity, acting on a sulfur group of donors, disulfide as acceptor; is a catalytic activity, acting on a protein
